SPDR
Caenorhabditis elegans, WormBase anatomy annotations

Sensory neuron of copulatory spicle in male, cilliated, open to outside at tip of spicule

Identifier: WBbt:0004965
Parent terms: is a SPD; part of copulatory spicule right

Genes expressed here (8):
- top-1 (DNA topoisomerase 1): WBPaper00040927
- mab-3 (Protein male abnormal 3): uncertain, WBPaper00004324
- egl-2 (Potassium voltage-gated channel protein eag): WBPaper00059520
- gpa-1 (Guanine nucleotide-binding protein alpha-1 subunit): WBPaper00003453; WBPaper00060815
- sra-1 (Serpentine receptor class alpha-1): WBPaper00002314
- lgc-35 (Gamma-aminobutyric acid receptor subunit beta): WBPaper00046442
- flp-3 (TPLGTMRF-amide): WBPaper00061871
- sra-6 (Serpentine receptor class alpha-6): WBPaper00002314
